Transcription factor: ZNF350 (zinc finger protein 350)
Species: Homo sapiens
Database: ChEA3 tissue library, hematopoietic
Content: genes co-expressed with the factor in samples of this tissue

Co-expressed genes (300):
IGKV2D-38, RP11-576N17.6, TRBV15, TBC1D3P4, MKNK2P1, AP002414.1, CTD-2550O8.5, RP11-288D15.1, KATNBL1P6, LCK, PRPF39, PSD4, CRIPTOP4, PEPD, UBE2V1P5, ICA1L, GLUD1P3, AP000304.12, NOL12, NT5C1A, EPHA4, CCNK, FAAH2, DUS1L, ANAPC1P1,
DNAJB9, FOXN4, LRFN1, RP3-468B3.4, CAMK4, DCST1, RPL39P6, TMX2P1, SAGE4P, RP11-434D2.10, SYNCRIP, NEURL3, EEF1A1P3, TRBJ2-5, LYRM9, RP11-474O21.2, CCDC6, PYDC2, CTD-2287O16.3, SAR1AP3, LRR1, CYSRT1, POLR3E, TSEN2, GS1-111G14.1,
AC105052.1, RP11-488L18.6, NDUFB4, SMARCE1P5, ZNF789, TMX2, CHMP7, IL7R, AGBL1, AC138517.4, NDUFB4P5, FAM166AP7, ATG14, CNOT8, BTG3P1, SPCS3, RPP30, AQP6, TMEM101, RAMACL, KCNJ16, STKLD1, ACSS2, NR3C1, NSA2,
CHST2, POU6F2, ARMC8, MYOM1, IZUMO1, SNRNP27, AC007677.2, RAB42, BZW1P2, AKR1D1P1, AC009161.1, PANK4, RP1-66C13.4, COIL, RNF180, TTC22, PLEKHM3, KRT9, RP11-163O19.10, OGT, UFM1, FAM78B, ZNF814, SEPTIN1, PPP2R3B,
PIK3IP1, HAUS5, AGTPBP1, CNPY4, HMGN1P10, FHAD1, CTD-2521M24.13, TRAPPC3L, PRORY, CABLES2, MRTFB, TTYH1, ASB6, RASSF3, NPM1P52, VN1R2, CCSER2, RP11-367J7.4, USP9YP10, RP11-405F3.2, C1orf174, TC2N, TRAV23DV6, NBEA, PNMA8A,
ZNF815P, NAMPTP1, AC092933.4, ERV3-1, CIBAR1P2, IFNLR1, SYT5, ATM, SH2D1A, GALR1, AC007279.2, ADTRP, POLG2, CAMK1G, RP11-280O24.3, SRSF7, BMP8B, RAB33B, CYP2B7P, TMEM130, RP11-208P4.1, TSEN2P1, RIOK2, CC2D2B, TERF1,
KLHL35, STRC, FTLP6, RAF1P1, C6orf163, MYH7B, RARS2, ZSCAN20, FRG1CP, SLC30A7, TERF1P3, NDE1P2, SERTAD4, TFAP4, ZNF197, SH2D6, CSPP1, PCNPP5, AL023875.1, HTR1D, SLC26A8, BUB3, ZNF90P3, PTCD3, HSPA9P1,
ATP6AP1L, P2RY6, PDE6B, CTC-543D15.1, LCP2, RGS3, RP11-81H14.4, MFSD11, RBMX2, CTD-2299E8.1, NDUFV2, GUSBP5, UPK3BL1, RP11-492D6.3, TBC1D27P, AC241377.1, PHYHD1, AC144530.1, CUTA, TAPBP, RIOX1, CLN5, GLUD1P2, ESD, BUB3P1,
GRK7, CFAP70, PHACTR2, RP11-47I22.4, RP11-183G22.1, STAC2, ZNF396, FBXO40, SLC7A6, RPL21P126, ACBD4, ARL5C, MAGEA10, COA7, RBMY1A3P, SLC29A4, GOLGA5P1, HMCN2, SLC25A42, EIF4A2P4, ODCP, IMPG2, CUBNP1, SLC39A4, OXNAD1,
AARD, RICTOR, AP5S1, NIFKP4, DONSON, DNAL1, DOCK4, ANKRD39, COPS5, COX7A2, KCNC2, PCGF1, RPL27, ZNF625, RP11-692C23.1, NDUFB9, GRAP2, FAM187B2P, TRPM4, CHMP4C, TMEM52B, KAT6B, SULT1E1, FBXO43, FUT1,
AC073657.1, NCKAP5L, SMOC1, TMC2, FUZ, RP11-744H18.1, SPMIP8, TLCD2, FFAR2, NOTCH4, C8orf44-SGK3, LRMDA, NMUR1, ZSWIM8, NDUFS3, SEMA6B, PLAAT1, BZW1P1, ALDH7A1, CDC20B, SLC5A7, TSC22D2, MCMDC2, SENP7, RP11-44F14.1,
CCDC142, PTPRH, ENAM, PIEZO2, DSG3, COPE, PRR19, GTF2IP11, CSGALNACT1, ZSCAN10, NDUFA3, KIF2C, LL0XNC01-131B10.2, BNIP3P37, INO80, RPS26P15, TM2D1, ANKRD36, MRPL39, ARMC8P1, AC241585.1, CRYZL1, C4BPB, PNPLA3, DCAF4
